Organism: Drosophila melanogaster
Source: FlyBase phenotype annotations (phenotypic class, or the anatomical structure affected)

Genes whose perturbation gives this phenotype (105):
- Klp61F (Kinesin-like protein at 61F): Klp61F<H10> (somatic clone, third instar larval stage) PMID:16749923; Klp61F<B14> (somatic clone, third instar larval stage) PMID:16749923; Klp61F<A9> (somatic clone, third instar larval stage) PMID:16749923; 3 more
- Dhc64C (Dynein heavy chain 64C): Dhc64C<4-19> (larval stage) PMID:11056531; Dhc64C<6-10> PMID:17360970
- per (period): per<01> PMID:33763414
- Cdc27 (Cell division cycle 27): Cdc27<E45> (somatic clone, third instar larval stage) PMID:16749923
- ana2 (anastral spindle 2): ana2<169> PMID:21920316; ana2<719> PMID:21920316; ana2<169> (increased number, third instar larval stage) PMID:21920316; 1 more
- AP-2sigma (Adaptor Protein complex 2, sigma subunit): AP-2σ<KG02457> (somatic clone, increased number) PMID:22474327
- moi (modigliani): moi<CB02140> PMID:33085660; moi<M12> PMID:26110638
- mud (mushroom body defect): mud<1> PMID:21920316; mud<2> (larval stage) PMID:8313986; mud<4> (third instar larval stage) PMID:28712722
- Arp1 (Actin-related protein 1): Arp1<1> PMID:17360970
- cry (cryptochrome): cry<01> PMID:33763414
- nbs (nbs): nbs<1> PMID:26110638
- sea (scheggia): sea<EP3364> PMID:19654186; sea<Δ24> PMID:19654186
- l(3)D24: l(3)D24<D24> (somatic clone, third instar larval stage) PMID:16749923
- DCP2 (Decapping protein 2): DCP2<tb> (increased number) PMID:32591349
- mTor (mechanistic Target of rapamycin): mTor<2L19> PMID:21346761
- JIL-1 (JIL-1 kinase): JIL-1<z2> (third instar larval stage) PMID:19632217
- cav (caravaggio): cav<1> PMID:26110638
- Abd-B (Abdominal B): Abd-B<D18> (embryonic stage) PMID:28392108
- numb (numb): numb<15> (somatic clone, third instar larval stage) PMID:16508311; numb<UAS.cWa> (somatic clone, third instar larval stage) PMID:16508311; numb<15> (somatic clone)
- pros (prospero): pros<KO> (increased number, somatic clone) PMID:31866201; pros<GFP-ΔN7-KI> (increased number, somatic clone) PMID:31866201; pros<17> PMID:17141154; 3 more
- abd-A (abdominal A): abd-A<MX1> (embryonic stage) PMID:28392108
- tws (twins): tws<j11C8> (somatic clone, increased number) PMID:19374896
- l(3)D7: l(3)D7<D7> (somatic clone, third instar larval stage) PMID:16749923; l(3)D7<CL89> (somatic clone, third instar larval stage) PMID:16749923
- Taf9 (TBP-associated factor 9): D40<D40> (somatic clone, third instar larval stage) PMID:16749923
- l(3)PL13: l(3)PL13<PL13> (third instar larval stage) PMID:16749923
- spdo (sanpodo): spdo<G104> (somatic clone) PMID:22474327
- l(3)B27: l(3)B27<B27> (somatic clone, third instar larval stage) PMID:16749923; l(3)B27<H87> (somatic clone, third instar larval stage) PMID:16749923
- Sse (Separase): Sse<dft> (larval stage) PMID:26778495; Sse<C93> (somatic clone, third instar larval stage) PMID:16749923
- da (daughterless): da<10> (somatic clone) PMID:39284714
- l(2)gl (lethal (2) giant larvae): l(2)gl<334> (third instar larval stage) PMID:14657233
- emc (extra macrochaetae): emc<1> (somatic clone) PMID:39284714
- l(3)B55: l(3)B55<B55> (somatic clone, third instar larval stage) PMID:16749923
- erm (earmuff): erm<1> (ectopic, somatic clone, increased number) PMID:20152183; erm<1> (ectopic, increased number) PMID:20152183
- Lis-1 (Lissencephaly-1): Lis-1<G10.14> (larval stage) PMID:11056531
- l(3)LVC73: l(3)LVC73<LVC73> (third instar larval stage) PMID:16749923
- hyx (hyrax): hyx<w12-46> (increased number, somatic clone) PMID:36223339; hyx<HT622> (increased number, somatic clone) PMID:36223339
- D75: D75<D75> (somatic clone, third instar larval stage) PMID:16749923
- Gyc88E (Guanylyl cyclase at 88E): Gyc88E<V474M> (increased number) PMID:39185012
- mod (modulo): mod<L8> (decreased number) PMID:39700092
- mnb (minibrain): mnb<EY14320> (third instar larval stage) PMID:27510975
- Taf4 (TBP-associated factor 4): Taf4<C22> (somatic clone, third instar larval stage) PMID:16749923; Taf4<H2> (somatic clone, third instar larval stage) PMID:16749923; Taf4<A59> (somatic clone, third instar larval stage) PMID:16749923; 1 more
- rswl (roswell): rswl<11-10> PMID:34199774; rswl<2-3> PMID:34199774; rswl<07838> PMID:34199774
- Cdk1 (Cyclin-dependent kinase 1): Cdk1<as2> PMID:38869055
- AP-2alpha (Adaptor Protein complex 2, alpha subunit): AP-2α<SH0460> (increased number) PMID:22474327; AP-2α<06694> (increased number) PMID:22474327
- lok (loki): lok<p6> (larval stage, conditional) PMID:18845846
- path (pathetic): path<KG06640> (decreased number, somatic clone) PMID:32741363
- neb (nebbish): neb<24-O> (larval stage) PMID:9230081
- RanGAP (Ran GTPase activating protein): RanGAP<9> (second instar larval stage) PMID:30549175; RanGAP<327> (second instar larval stage) PMID:30549175; RanGAP<EP1173> (female limited, progressive, third instar larval stage) PMID:30549175; 2 more
- l(3)F58: l(3)F58<F58> (somatic clone, third instar larval stage) PMID:16749923
- l(3)D67: l(3)D67<D67> (somatic clone, third instar larval stage) PMID:16749923; l(3)D67<OL77> (somatic clone, third instar larval stage) PMID:16749923
- Mcm3 (Minichromosome maintenance 3): Mcm3<smu> (larval stage) PMID:27283469
- rod (rough deal): rod<Z3> (third instar larval stage) PMID:25616898; rod<Z3.GFP> (third instar larval stage) PMID:25616898
- Xrcc2 (X-ray repair cross complementing 2): Xrcc2<CC> (third instar larval stage) PMID:32006716
- l(3)G34: l(3)G34<G34> (somatic clone, third instar larval stage) PMID:16749923
- ver (verrocchio): ver<1> PMID:26110638
- sip2 (septin interacting protein 2): sip2<7> (larval stage) PMID:30726162
- klu (klumpfuss): klu<212lR51C> (somatic clone, third instar larval stage) PMID:22884370
- Orc6 (Origin recognition complex subunit 6): Orc6<35> PMID:33037049
- l(3)C26: l(3)C26<C36> (somatic clone, third instar larval stage) PMID:16749923; l(3)C26<C26> (somatic clone, third instar larval stage) PMID:16749923
- endos (endosulfine): endos<215-4> (larval stage) PMID:22649080
- ems (empty spiracles): ems<3> (larval stage, somatic clone) PMID:17314131
- sti (sticky): sti<CMV111> (third instar larval stage) PMID:16749923; sti<IV61> (third instar larval stage) PMID:16749923
- p53 (p53): p53<5A-1-4> (larval stage, conditional) PMID:18845846
- asp (abnormal spindle): asp<t25> (third instar larval stage) PMID:26620907; asp<1> PMID:17895365
- Cirl (Calcium-independent receptor for alpha-latrotoxin): Cirl<ΔGPS-NRS-lexA> (increased number) PMID:36890234; Cirl<7TM.RFP.2xV5> (increased number) PMID:36890234
- aurA (aurora A): aurA<8839> (third instar larval stage) PMID:35377889; aurA<8839> (increased number, third instar larval stage) PMID:26568519; aurA<8839> (increased number, third instar larval stage) PMID:35377889
- l(3)A42: l(3)A42<A42> (somatic clone, third instar larval stage) PMID:16749923
- pins (partner of inscuteable): pins<P62> PMID:17507418
- Ankle2 (Ankle2): Ankle2<A> (third instar larval stage) PMID:31735666
- l(3)E47: l(3)E47<GL26> (somatic clone, third instar larval stage) PMID:16749923; l(3)E47<E47> (somatic clone, third instar larval stage) PMID:16749923
- Cul4 (Cullin 4): Cul4<JJ11> (larval stage, somatic clone) PMID:31170139; Cul4<G1-3> (larval stage, somatic clone) PMID:31170139; Cul4<JJ11> (larval stage) PMID:31170139; 1 more
- msps (mini spindles): msps<P18> (increased number, third instar larval stage) PMID:26953351
- peo (pendolino): peo<1> PMID:26110638; peo<h> PMID:26110638
- scu (scully): scu<KO7> PMID:34199774; scu<KO11> PMID:34199774
- woc (without children): woc<rgl> PMID:26110638
- dia (diaphanous): dia<js1> PMID:38996053
- J16: J16<J16> (somatic clone, third instar larval stage) PMID:16749923
- Ssrp (Structure specific recognition protein): Ssrp<G2947> PMID:38719542
- aPKC (atypical protein kinase C): aPKC<k06403> PMID:18614576; aPKC<as4> (larval stage, drug conditional) PMID:30635282
- Vps35 (Vacuolar protein sorting 35): Vps35<E42> (larval stage, increased number) PMID:30176986
- l(3)GL45: l(3)GL45<GL45> (somatic clone, third instar larval stage) PMID:16749923
- heph (hephaestus): heph<2> (third instar larval stage) PMID:31085682
- qless (qless): qless<109> (somatic clone) PMID:20889762; qless<264> (somatic clone) PMID:20889762
- mir-8 (mir-8 stem loop): mir-8<Δ2> (ectopic, third instar larval stage) PMID:24139822
- Arl2 (ADP ribosylation factor-like 2): Arl2<Δ156> (somatic clone, increased number, third instar larval stage) PMID:26953351; Arl2<Δ309> (somatic clone, increased number, third instar larval stage) PMID:26953351; Arl2<GS17851> (third instar larval stage) PMID:26953351
- Spc25 (Spc25): Spc25<19B> PMID:17895365; Spc25<mitch-1> PMID:17895365
- ctp (cut up): ctp<exc6> PMID:21920316
- mre11 (meiotic recombination 11): mre11<DC> PMID:26110638
- PL26: PL26<PL26> (third instar larval stage) PMID:16749923
- l(3)H67: l(3)H67<H67> (somatic clone, third instar larval stage) PMID:16749923; l(3)H67<J2> (somatic clone, third instar larval stage) PMID:16749923
- sli (slit): sli<k04807b> (third instar larval stage) PMID:31606342
- CG32069 (uncharacterized protein): Insep<N> PMID:40991444
- tefu (telomere fusion): tefu<atm-6> PMID:26110638; tefu<atm-3> (larval stage) PMID:24352200
- l(1)19Ed (lethal (1) 19Ed): D76<D76> (somatic clone, third instar larval stage) PMID:16749923
- pbl (pebble): pbl<C33> (somatic clone, third instar larval stage) PMID:16749923
- ida (imaginal discs arrested): ida<PL17> (larval stage) PMID:16749923
- mahj (mahjong): mahj<1> (larval stage) PMID:31170139
- Acf (ATP-dependent chromatin assembly factor large subunit): Acf<1> (larval stage) PMID:14752009
- N (Notch): N<ICN.UAS> (somatic clone, third instar larval stage) PMID:16508311
- Pdxk (Pyridoxal kinase): Pdxk<1> (third instar larval stage) PMID:31578392
- gwl (greatwall): gwl<716> (larval stage) PMID:22649080
- pic (piccolo): pic<HK-2-3> (larval stage, somatic clone) PMID:31170139; pic<HK-2-3> (larval stage) PMID:31170139; pic<5-1> (larval stage) PMID:31170139; 1 more
- Grip75 (Grip75): Grip75<175> (third instar larval stage) PMID:23213433
- aos (argos): aos<Δ7> (ectopic, third instar larval stage) PMID:24139822
- dap (dacapo): dap<04454> (embryonic stage) PMID:28392108

Further genes annotated to more specific terms (2):
eya, hh

Phenotype: larval neuroblast
Any neuroblast of the larva.
Identifier: FBbt:00007115
Parent terms: is a neuroblast; part of larval central nervous system
Child terms with annotated genes: larval terminal neuroblast (1); optic neuroblast (3)
